Organism: Homo sapiens
Source: Harmonizome dataset GO Molecular Function Annotations 2015
Set type: molecular function

Genes (4):
- KCNN4 (potassium calcium-activated channel subfamily N member 4)
- KCNN2 (potassium calcium-activated channel subfamily N member 2)
- KCNN1 (potassium calcium-activated channel subfamily N member 1)
- KCNN3 (potassium calcium-activated channel subfamily N member 3)

Set: small conductance calcium-activated potassium channel activity
Catalysis of the transmembrane transfer of potassium by a channel with a unit conductance of 2 to 20 picoSiemens that opens in response to stimulus by internal calcium ions. Small conductance calcium-activated potassium channels are more sensitive to calcium than are large conductance calcium-activated potassium channels. Transport by a channel involves catalysis of facilitated diffusion of a solute (by an energy-independent process) involving passage through a transmembrane aqueous pore or channel, without evidence for a carrier-mediated mechanism. (Gene Ontology, GO_0016286)
Link: http://amigo.geneontology.org/amigo/term/GO:0016286
